Organism: Homo sapiens
Source: Enrichr library Rummagene transcription factors
Set type: gene sets mined from supplementary tables of open-access papers
Resource: https://rummagene.com/

Genes (36):
- AIF1 (allograft inflammatory factor 1)
- APOC1 (apolipoprotein C1)
- ARPC4 (actin related protein 2/3 complex subunit 4)
- CD74 (CD74 molecule)
- CERCAM (cerebral endothelial cell adhesion molecule)
- CFAP58 (cilia and flagella associated protein 58)
- CLDN18 (claudin 18)
- ENPEP (glutamyl aminopeptidase)
- ERBIN (erbb2 interacting protein)
- GAA (alpha glucosidase)
- GOLT1A (golgi transport 1A)
- HLF (HLF transcription factor, PAR bZIP family member)
- HNMT (histamine N-methyltransferase)
- HTR2B (5-hydroxytryptamine receptor 2B)
- KBTBD7 (kelch repeat and BTB domain containing 7)
- LMNB1 (lamin B1)
- NOXRED1 (NADP dependent oxidoreductase domain containing 1)
- PARP4 (poly(ADP-ribose) polymerase family member 4)
- PDE4B (phosphodiesterase 4B)
- PIM1 (Pim-1 proto-oncogene, serine/threonine kinase)
- PRKAR2B (protein kinase cAMP-dependent type II regulatory subunit beta)
- PROCA1 (protein interacting with cyclin A1)
- PSAPL1 (prosaposin like 1)
- PZP (PZP alpha-2-macroglobulin like)
- RABIF (RAB interacting factor)
- RIN3 (Ras and Rab interactor 3)
- RPL9 (ribosomal protein L9)
- RPS3A (ribosomal protein S3A)
- RPS5 (ribosomal protein S5)
- SAE1 (SUMO1 activating enzyme subunit 1)
- SAP30 (Sin3A associated protein 30)
- SPATA13 (spermatogenesis associated 13)
- SURF1 (SURF1 cytochrome c oxidase assembly factor)
- SYT16 (synaptotagmin 16)
- SYTL4 (synaptotagmin like 4)
- TRIQK (triple QxxK/R motif containing)

Gene list: PMC10290283-biol-2022-0622-sm3.pdf-56-SP110 SP110
Study: PMC10290283
